Organism: Xenopus tropicalis
Source: Gene Ontology annotations
Aspect: cellular component
Evidence codes: IEA electronic annotation; ISS sequence or structural similarity

Genes annotated directly (2):
- atp8b1: part of, ISS
- atp10b: part of, IEA

GO term: phospholipid-translocating ATPase complex
A protein complex that functions as a phospholipid-translocating P-Type ATPase.
Identifier: GO:1990531
Synonyms: aminophospholipid translocase complex; APLT complex; P4-ATPase complex; phospholipid flippase complex
Parent terms: is a transporter complex
